female meiosis I
Drosophila melanogaster, Gene Ontology annotations

The cell cycle process in which the first meiotic division occurs in the female germline.

Identifier: GO:0007144
Synonyms: female meiosis I nuclear division
Parent terms: is a meiosis I; is a female meiotic nuclear division
Child terms with annotated genes: spindle assembly involved in female meiosis I (5)
Aspect: biological process
Evidence codes: IGI genetic interaction; IMP mutant phenotype

Genes annotated directly (4):
- Cks30A (Cyclin-dependent kinase subunit 30A): involved in, IMP PMID:16170306
- cort (cortex): involved in, IGI with fzy PMID:17251266
- fzy (fizzy): involved in, IGI with cort PMID:17251266
- gwl (greatwall): involved in, IMP PMID:17997611

Further genes annotated to more specific terms (4):
- Klp10A (Kinesin-like protein at 10A)
- Grip71 (Grip71)
- gammaTub37C (gamma-Tubulin at 37C)
- nod (no distributive disjunction)
